PMC10265544-supplementary Table 1.pdf-2-JUN JUN
Homo sapiens, Enrichr library Rummagene transcription factors

Study: PMC10265544
Set type: gene sets mined from supplementary tables of open-access papers
Resource: https://rummagene.com/

Genes (35):
- TSC22D2 (TSC22 domain family member 2)
- ALOXE3 (arachidonate epidermal lipoxygenase 3)
- JMJD6 (jumonji domain containing 6, arginine demethylase and lysine hydroxylase)
- CTNNAL1 (catenin alpha like 1)
- FSTL3 (follistatin like 3)
- SYT11 (synaptotagmin 11)
- RTN4 (reticulon 4)
- RIOK3 (RIO kinase 3)
- SLC15A4 (solute carrier family 15 member 4)
- ISG20 (interferon stimulated exonuclease gene 20)
- P4HA2 (prolyl 4-hydroxylase subunit alpha 2)
- SERTAD2 (SERTA domain containing 2)
- ENO1 (enolase 1)
- PPP2R5B (protein phosphatase 2 regulatory subunit B'beta)
- PGAM1 (phosphoglycerate mutase 1)
- RNF24 (ring finger protein 24)
- ETS1 (ETS proto-oncogene 1, transcription factor)
- PIAS2 (protein inhibitor of activated STAT 2)
- CLK1 (CDC like kinase 1)
- TP53BP2 (tumor protein p53 binding protein 2)
- NGLY1 (N-glycanase 1)
- PGAM4 (phosphoglycerate mutase family member 4)
- ERGIC1 (endoplasmic reticulum-golgi intermediate compartment 1)
- EGLN3 (egl-9 family hypoxia inducible factor 3)
- KDM3A (lysine demethylase 3A)
- FAM219A (family with sequence similarity 219 member A)
- PYGL (glycogen phosphorylase L)
- SFXN3 (sideroflexin 3)
- ALDOA (aldolase, fructose-bisphosphate A)
- MXRA7 (matrix remodeling associated 7)
- ADAMTS9 (ADAM metallopeptidase with thrombospondin type 1 motif 9)
- RASSF1 (Ras association domain family member 1)
- KMT2E (lysine methyltransferase 2E (inactive))
- NDNF (neuron derived neurotrophic factor)
- OTUD1 (OTU deubiquitinase 1)
